GO term: positive regulation of transcription by glucose
Species: Mus musculus
Database: Gene Ontology annotations
Description: Any process involving glucose that activates or increases the rate of transcription.
Identifier: GO:0046016
Synonyms: up regulation of transcription by glucose; up-regulation of transcription by glucose; upregulation of transcription by glucose
Parent terms: is a carbon catabolite activation of transcription; is a regulation of transcription by glucose
Aspect: biological process
Evidence codes: IEA electronic annotation; ISO sequence orthology

Genes annotated directly (1):
- Srf (serum response factor): involved in, ISO; IEA
